Papiine alphaherpesvirus 2 serine/threonine protein kinase US3 (gene: US3)
Homo sapiens, Enrichr library Virus-Host PPI P-HIPSTer 2020

Set type: human proteins that interact, or are predicted to interact, with a virus or viral protein
Resource: http://phipster.org/

Genes (855):
DCLK2, GRK2, NANOGP8, PRKCH, ZDHHC13, TSSK3, RPS6KA4, MAP3K14, SQSTM1, CSNK1A1L, CABLES2, PRKAR1B, CAMK1, AAK1, MAP3K10, PASK, CDK14, ADGRG2, MOS, PRKAR2B, HMX1, WEE2, EPHA6, CAMK1D, TONSL,
STK32A, MAP2K6, PAK5, AGAP2, HOMER2, NEK8, TYK2, MACF1, SBK2, ANKDD1B, ANKRD24, PIM2, DMPK, CCNA2, BCR, CDKL2, ASB16, GABPB1, ASB15, PKM, IBTK, PRKCZ, CDK8, STK24, PHKG2,
ASZ1, CAMK2G, GTF2B, CDKN2D, LY6G6F, SNRPGP15, HSF5, B2M, EPHB2, GSK3B, MAP3K7, CDC42BPG, ERN1, ANKK1, GSK3A, ASB4, SIK1, WNK2, PEAK3, SYMPK, YWHAG, TRPA1, EPHA7, MAP4K2, SUMO1,
PKN2, DIDO1, PRKD2, ESPN, ARHGEF11, BLK, MAPK3, NIM1K, ENAH, NTRK2, DAPK3, MKNK2, AXL, PLK3, PRKAR2A, DYRK1B, ILK, RAX2, CDK20, MAST1, SBK3, CDK5R2, DGKI, HOXB2, MAPK8IP1,
ALK, MAP4K3, DYNLL1, ACAP1, CDK5, PAK6, GPANK1, CDC14A, DAAM1, PFKFB1, TAP2, CCNA1, CCND3, MAP3K13, LRRK1, DCLK1, PRKCB, MAP2K7, CD28, ANKRD34C, PDE4D, LCK, CSNK1D, STK38L, STK3,
STK16, ANKRA2, MPHOSPH8, MYH9, YES1, ANK2, FRMPD2, HOXA2, RIMS1, CSNK2B, EPHA5, SIRT1, ROCK1, LMTK3, NEK3, MAPK12, TNKS2, STKLD1, MAPKAPK5, GRK1, EPHB4, TRANK1, RAF1, HDAC1, ANKRD2,
STK31, CLK1, EZR, CDK1, SPRED3, PEA15, TNIK, MAPK15, CCNYL3, HOXB6, CCNYL2, ARHGAP20, HACE1, ANKRD36B, CASK, Q5T2P9, POTEB2, PHKG1, CAMTA2, FASLG, POTEJ, RPS6KB2, SRC, KANK3, ANKLE1,
ANKRD17, CCNG2, MAP3K8, CCNO, PRKCI, CSNK1E, PDGFRB, EVL, ERBB3, MYO3B, CCNL2, MERTK, FES, DUSP10, BMPR1B, MGMT, CDC42, NPR1, LATS1, RIMBP3B, STK4, MAPK4, RBL2, RIPK1, DAPK1,
TNKS, SCYL2, PIM1, PRKAB2, TAOK3, EPHA2, ANKRD34A, TANC2, LTK, FGFR3, ARAF, IRAK3, HGS, CDKL3, CLK3, HIPK3, ANKRD6, NFKBIE, NFKBID, DGKZ, CTDP1, HCK, BCOR, CAMKK2, FGFR2,
PNCK, ESX1, ANKRD33B, PBK, FGR, CDK6, MAPK8, HSP90AA1, MAP2K3, CNTD1, CCNF, ANKRD20A1, ORC6, WNK3, YWHAZ, ANKRD33, PXK, APP, NFKB2, BRAF, CDK10, CSNK1A1, CDKN2A, PRKX, MMS19,
ANKRD28, BRSK1, IGF1R, TGFBR1, MAPK8IP3, SCYL1, BTK, RPS6KA6, NPM1, CAMK2D, LRRK2, STK25, TEX14, MEF2A, TESK2, GRK6, MEF2C, RPS6KB1, ANKAR, PKDCC, SRPK1, PRKY, EPN1, MKNK1, ANKS6,
ANK1, TP53, TTBK2, CCNP, PKN1, ASB10, ANKRD49, IRAK4, ESPNL, DZANK1, YWHAB, MAPK14, TEK, CCNJL, TIGD6, DYRK1A, PPP1R12C, IRS2, SF3A1, ATP1B1, LYN, GRK7, SNCAIP, CDK3, ANKRD20A8P,
ANKRD12, RPS6KA2, CABLES1, ANKRD26P1, ITPR3, VRK3, HOXA1, EHMT2, BRF1, NFKB1, CD8A, PRKAA1, LHX5, TTK, ABL1, PLS3, MAP3K6, RIPK3, APOA5, NOTCH4, AURKA, POMK, NUAK1, HSP90AB1, TNK1,
NEK7, ACVR2B, CSNK1G3, STK26, ANKRD29, ACBD6, TRIM28, CCNB3, ZHX1, SSH2, HOMER1, SIK3, A8MQB9, PIK3R1, GLIS3, TNK2, GIT1, ANKRD65, BCORL1, CCNG1, IL7R, MARK2, POTEG, MET, GAK,
PRKD1, EPHA10, JAK1, GRK5, NRK, CUL4B, SLF1, HNRNPA2B1, TAOK2, CDK2, EPHB1, CAB39, TESK1, ANKMY1, INVS, CCND2, UACA, GIT2, STK38, RBM15, PTPRR, CCNC, MAP4K1, CAMK1G, ANKRD18B,
UBC, LATS2, RIOK3, TSSK6, CDK9, FYN, MAK, ANKRD39, MAPK11, MAP3K12, CCNY, CAMK4, SGK2, COQ8B, FGFR4, ANKRD1, CSNK1G2, NOTCH1, PHLDA3, BMX, PCLO, MIB1, BMPR2, STAT3, ANKMY2,
MAP3K4, STK35, GUCY2F, ASB3, ANKRD16, UIMC1, STAT1, ADRB2, NTRK3, PRKCG, MYC, ASB6, CAMK2B, NRBP1, AKT2, DIPK2A, ANKS1B, SNRK, PLK2, DIPK1C, MAPK13, PTK6, RAI14, TERB1, PAK3,
PLA2G6, STK40, ANKRD19P, MALT1, STK39, RB1, SLK, PTK2B, A8MYG8, ANKRD13B, ANKDD1A, ANKRD30BL, CELF6, DYRK3, CAB39L, CPSF7, ULK3, PRKD3, CHEK1, PKMYT1, CDKL5, SYK, FEM1B, SOWAHC, POTED,
MAP3K3, PKN3, RSKR, IRS4, CDK13, ANKRD9, SCYL3, CDK4, TBK1, ANKRD36C, PAK4, CDKN2C, EIF2AK2, TEC, EML6, BAG3, BRSK2, BCCIP, PRKACA, NOTCH2, PRKCD, ERN2, HNRNPM, MAST2, EML5,
CCNB1, CSNK1G1, EPS15, CCNL1, MYLK2, HUNK, ABL2, TBR1, RYK, PLK4, RIPK2, SGK3, TRIO, PPP1R12B, HTATSF1, LILRB2, PSKH2, FGFR1, STK33, MYLK3, ANKRD22, JAK3, RPS6KA3, ITK, CAMKV,
PPP1R27, AXIN1, CIT, TTN, KCNAB1, ANKRD30B, DAPK2, ZDHHC17, MIB2, SFN, TRPM1, NEK6, CUL1, DDX3X, IRS1, ANKS4B, FEM1A, MIXL1, MARK3, VRK1, ANKRD34B, VSX1, VCP, CSNK2A3, CUL3,
COBL, TRPC5, PAK1, FEM1C, RPS6KC1, PRKACG, MAPK6, CHEK2, ACAP2, NFKBIL1, MAPKAPK2, POTEI, STK36, NUDT12, CKS1B, CUL4A, PPP1R16A, MSN, NLK, CTNNB1, MAGEA4, ULK4, PSMD1, MAPKAPK3, CCNE2,
ANKRD55, NRARP, MARK1, CDKN2B, UBR2, ASAP1, ANKRD35, KANK2, CTR9, RBM20, EHMT1, NUAK2, ROCK2, ARHGEF4, NEK2, BRF2, POTEE, STK11, ANKS1A, PLK1, REPS1, CCNH, TLK2, EP300, CSK,
ACVR1C, ANKRD30A, MAP3K11, TSSK2, POTEA, TRIB2, DDR1, PAICS, PSMD10, DIPK1A, STYK1, IRAK1, GRB2, PRP4K, USP39, NFKBIZ, ASPG, CAMKK1, OMG, ARX, TBCK, ERBB2, ACVR1B, PAK2, CPNE7,
HOXD1, CCND1, NDUFA9, YWHAE, ANKRD44, MYLK4, HIPK2, HSPA5, GRAPL, OBSCN, CDKL4, GABPB2, ANKRD61, RPL27A, RET, PTPN7, MAP3K5, TLK1, CHUK, CLK4, PRKAB1, HSPA8, CCNT2, AURKB, RIPK4,
MAP3K1, EGFR, CCNT1, ANK3, MYLK, PRKG1, KDR, ACVR1, TAOK1, CCNYL1, NEK11, FANK1, PRKCE, MAP2K5, MAPRE1, PPARGC1A, LILRB1, ANKHD1, TSSK1B, AKT3, ABTB1, MUSK, NEK10, PLEKHA7, CDK7,
TP53BP2, PRKCA, TRIM9, ANKZF1, CDK16, CNPPD1, PFAS, TGFBR2, EIF2AK1, ANKRD36, JAK2, SGK1, DDR2, EIF4A3, RPS6KA5, LIMK1, MAP3K2, MAPK7, RUNX1T1, SHF, CDK18, SRMS, VCAM1, OXSR1, ESR1,
ULK2, ANKRD50, BMPR1A, PCK1, STK17B, PHLPP1, ATM, RAD23B, STRADA, COQ8A, ROR1, CILK1, PSMD4, MAP3K15, KIR3DS1, ITGA4, CAPN1, CDK11A, PDPK1, ANKRD10, MARK4, BUB1, ARHGAP32, CAMK2A, TARS1,
MAPK1, ASB5, BRCA1, WASF1, LIMK2, STRADB, FMNL1, EPHA3, TANC1, MAP2K2, NEK4, CCNI, CTTNBP2, MAP3K9, SPEG, GLI1, CCNQ, CDX1, PDPK2P, KSR1, NOTCH3, MAP3K19, CDK5R1, TSSK4, DYRK2,
STK32B, AKT1, KALRN, AURKC, MELK, ADCK5, CCNQP1, SRPK2, ERBB4, TNNI3K, PSKH1, ANKRD37, STK32C, ANKRD62, ASB7, TDRD5, PRKCQ, ASB8, PAAF1, UBD, ANKRD31, PPP1R12A, ZAP70, KIF3A, MAP2K1,
FLT1, ANKEF1, ASB18, ANKRD52, HNRNPA1, ANKRD20A4P, MAST4, ANKRD20A5P, ANKS3, CALM1, SNCA, RIMBP3, BUB1B, IKBKB, CLIP3, KIT, PRKACB, PRKG2, ASB2, ANKRD26, FN1, TRPV5, NFKBIA, ANKRD63, ANKIB1,
TRIB3, CSNK2A2, MAP2K4, MINK1, CCNB2, INSR, ULK1, CELSR1, RHOA, PDGFRA, BARD1, NTRK1, RNASEL, HIPK1, MATK, RBL1, PIM3, HIPK4, GRK4, DCLK3, MAPK9, ARRB2, SHANK3, DIAPH1, ASB12,
ANKRD20A2P, PRKAA2, ELAVL1, CCNK, ARHGAP23, SIK2, MAP4K4, CDKL1, NEK5, SUMO2, VARS1, HSPA4, PABPC1, CDK12, HMX3, CCNI2, COPB1, BCL3, CDK11B, NRBP2, CDK15, DUX3, MAP4K5, CUL5, MASTL,
USH1G, NFATC4, ANKFY1, CCNE1, ANKRD20A3P, DIPK2B, IKBKE, MAPK10, HOXB8, NEK9, SBK1, YWHAQ, CSNK2A1, ASB11, KIDINS220, PFDN1, CLK2, KSR2, TTBK1, MAST3, YWHAH, UHMK1, ASB14, ANKRD66, TRIB1,
PTK2, STK17A, DUXA, RPS6KA1, ATXN3
